Lissodelphis borealis: curated Gene Ontology annotations
Source: UniProt-GOA
Evidence codes: ISS sequence or structural similarity

mitochondrial inner membrane (cellular component, GO:0005743)
- MT-CYB (Cytochrome b): located in, ISS
